Organism: Homo sapiens
Source: Probes & Drugs

Targets (6):
- TP53 (tumor protein p53): biochemical pActivity 4.8
- NPC1 (NPC intracellular cholesterol transporter 1): biochemical pActivity 7.0
- PDEC: biochemical pActivity 5.26
- FTL (ferritin light chain): biochemical pActivity 4.6
- RORC (RAR related orphan receptor C): biochemical pActivity 5.45
- MITF (melanocyte inducing transcription factor): cellular pActivity 5.57

Compound: WAY-608046
